DNA damage response
Danio rerio, ZFIN single-gene phenotypes, by affected structure or process

Any process that results in a change in state or activity of a cell (in terms of movement, secretion, enzyme production, gene expression, etc.) as a result of a stimulus indicating damage to its DNA from environmental insults or errors during metabolism.

Identifier: GO:0006974
Synonyms: cellular DNA damage response; cellular response to DNA damage stimulus; response to genotoxic stress
Parent terms: is a cellular response to stress
Child terms with annotated genes: DNA repair (5); signal transduction in response to DNA damage (7)
Aspect: biological process

Genes whose perturbation gives this phenotype (4):
- smarcad1a (SNF2 related chromatin remodeling ATPase with DExD box 1a): (disrupted) smarcad1a<pu113/pu113> ZDB-PUB-210729-7; (disrupted) smarcad1a<sa1299/sa1299> ZDB-PUB-210729-7
- sprtn (SprT-like N-terminal domain): (increased occurrence) WT + MO1-sprtn ZDB-PUB-170214-288
- ogg1 (8-oxoguanine DNA glycosylase): (disrupted) WT + MO1-ogg1 ZDB-PUB-131029-13
- tert (telomerase reverse transcriptase): (increased occurrence) tert<hu3430/hu3430> (AB) ZDB-PUB-160121-1

Further genes annotated to more specific terms (11):
cep164, cep290, ddx18, eftud2, gon4lb, lig3, lig4, rad51, rad52, selenoh, tp53
